transmembrane transporter activity
Candida dubliniensis CD36, Gene Ontology annotations

Enables the transfer of a substance, usually a specific substance or a group of related substances, from one side of a membrane to the other.

Identifier: GO:0022857
Parent terms: is a transporter activity
Child terms with annotated genes: monoatomic ion transmembrane transporter activity (63); molybdate ion transmembrane transporter activity (1); amino acid transmembrane transporter activity (4); urea transmembrane transporter activity (4); organophosphate ester transmembrane transporter activity (4); nucleobase-containing compound transmembrane transporter activity (4); passive transmembrane transporter activity (13); active transmembrane transporter activity (50); oligopeptide transmembrane transporter activity (9); xenobiotic transmembrane transporter activity (5); carboxylic acid transmembrane transporter activity (6); vitamin transmembrane transporter activity (1); azole transmembrane transporter activity (2); carbohydrate derivative transmembrane transporter activity (3); sulfur compound transmembrane transporter activity (3)
Aspect: molecular function
Evidence codes: IEA electronic annotation

Genes annotated directly: enables, IEA (115):
- CD36_00250 (uncharacterized protein)
- CD36_01590 (uncharacterized protein)
- CD36_06090 (uncharacterized protein)
- CD36_06530 (uncharacterized protein)
- CD36_08690 (basic amino acid transporter)
- CD36_08700 (uncharacterized protein)
- CD36_09590 (uncharacterized protein)
- CD36_09740 (uncharacterized protein)
- CD36_10040 (uncharacterized protein)
- CD36_12050 (uncharacterized protein)
- CD36_15510 (uncharacterized protein)
- CD36_17330 (uncharacterized protein)
- CD36_17370 (uncharacterized protein)
- CD36_17580 (uncharacterized protein)
- CD36_23410 (uncharacterized protein)
- CD36_25560 (uncharacterized protein)
- CD36_26230 (uncharacterized protein)
- CD36_26350 (uncharacterized protein)
- CD36_28410 (uncharacterized protein)
- CD36_28610 (putative proton-coupled fructose symporter)
- CD36_28770 (putative proton-coupled fructose symporter)
- CD36_30010 (uncharacterized protein)
- CD36_34690 (uncharacterized protein)
- CD36_34870 (uncharacterized protein)
- CD36_34960 (uncharacterized protein)
- CD36_35530 (uncharacterized protein)
- CD36_42400 (uncharacterized protein)
- CD36_43440 (uncharacterized protein)
- CD36_43900 (uncharacterized protein)
- CD36_43920 (uncharacterized protein)
- CD36_45680 (uncharacterized protein)
- CD36_52870 (uncharacterized protein)
- CD36_53660 (uncharacterized protein)
- CD36_61510 (uncharacterized protein)
- CD36_61640 (uncharacterized protein)
- CD36_61900 (uncharacterized protein)
- CD36_62000 (uncharacterized protein)
- CD36_62940 (uncharacterized protein)
- CD36_64080 (uncharacterized protein)
- CD36_71350 (uncharacterized protein)
- CD36_71750 (pheromone-regulated protein)
- CD36_71800 (uncharacterized protein)
- CD36_71810 (uncharacterized protein)
- CD36_73830 (uncharacterized protein)
- CD36_83050 (uncharacterized protein)
- CD36_83190 (uncharacterized protein)
- CD36_83410 (uncharacterized protein)
- CD36_85360 (uncharacterized protein)
- CD36_87710 (uncharacterized protein)
- DAL7 (Dal7p)
- DAL8 (Dal8p)
- DAL9 (Dal9p)
- DUR3 (Dur3p)
- DUR32 (Dur32p)
- DUR35 (Dur35p)
- DUR4 (Dur4p)
- DUR7 (Dur7p)
- FCY2 (Fcy2p)
- FCY21 (purine-cytosine permease)
- FCY23 (Fcy23p)
- FCY24 (Fcy24p)
- FGR2 (Fgr2p)
- FLU1 (Flu1p)
- GIT1 (Git1p)
- GIT2 (Git2p)
- GIT3 (Git3p)
- GIT4 (Git4p)
- GPT1 (Gpt1p)
- HGT1 (Hgt1p)
- HGT10 (glucose-inactivated glycerol proton symporter)
- HGT12 (Hgt12p)
- HGT13 (Hgt13p)
- HGT14 (Hgt14p)
- HGT16 (Hgt16p)
- HGT17 (Hgt17p)
- HGT18 (Hgt18p)
- HGT19 (Hgt19p)
- HGT2 (Hgt2p)
- HGT20 (Hgt20p)
- HGT3 (Hgt3p)
- HGT4 (glucose sensor)
- HGT5 (Hgt5p)
- HGT6 (sugar porter family MFS transporter)
- HGT7 (sugar porter family MFS transporter)
- HGT8 (sugar porter family MFS transporter)
- HGT9 (Hgt9p)
- HNM1 (Hnm1p)
- HOL1 (Hol1p)
- HOL4 (Hol4p)
- ITR1 (myo-inositol transporter)
- JEN1 (Jen1p)
- JEN2 (Jen2p)
- MAL31 (maltose permease)
- MDR1 (Mdr1p)
- MUP1 (Mup1p)
- NAG3 (Nag3p)
- NAG4 (MFS transporter)
- PHO84 (phosphate transporter)
- PTR2 (Ptr2p)
- PTR22 (Ptr22p)
- QDR1 (multidrug transporter)
- QDR2 (Qdr2p)
- QDR3 (Qdr3p)
- SEO1 (putative permease)
- SGE1 (Sge1p)
- SIT1 (siderophore transporter)
- TIM23 (protein transporter)
- TNA1 (Tna1p)
- TPO2 (Tpo2p)
- TPO3 (spermine transporter)
- TPO4 (Tpo4p)
- TPO5 (Tpo5p)
- UGA4 (Uga4p)
- UGA6 (Uga6p)
- XUT1 (Xut1p)

Further genes annotated to more specific terms (110):
ZRT2 CDR3 SPO75 CD36_27200 CD36_16990 NDH51 ATP20 CD36_40390 ADP1 AQY1 ATM1 OPT8 CUP5 VCX1 CNH1 CD36_35550 VMA13 ROA1 PXA2 SPF1 CD36_05870 CD36_19320 MLT1 SNQ2 SUL2
VMA10 CD36_16960 MDL2 CD36_63930 CD36_31720 ALR1 CNT GEF2 ATP7 CDR11 CDR1 CD36_08930 CD36_12320 FTH2 CD36_33830 CD36_64604 CD36_27190 OPT5 CD36_44610 ENA2 CD36_45930 VMA7 CD36_80360 CD36_86680 HAK1
PXA1 CD36_08890 AGP3 CD36_27970 CDR2 CD36_10080 STV1 CD36_12830 CD36_04710 CD36_35150 CD36_35440 MDL1 VMA4 CCH1 FESUR1 CD36_00780 ZRT101 HUT1 ENA21 CD36_24640 VMA5 CD36_08120 FTR1 FLC2 SMF12
ALI1 OPT4 CD36_17110 CD36_46380 TRK1 FTH1 HST6 PHM7 MRS2 CD36_40200 SLY41 MNR2 CD36_46230 CD36_41000 YVC1 VMA11 CD36_45860 OPT7 CD36_19100 FTR2 MTE1 NHX1 CD36_81460 CD36_64780 YCF1
SMF3 OPT6 CRP1 ATP4 CD36_15500 PHO89 CD36_06750 YOR1 ATP18 AVT4
